Structure: trachea (part 2 of 4)
Species: Mus musculus
Database: Alliance of Genome Resources curated wild-type expression
Identifier: EMAPA:16853
Parent terms: part of lower respiratory tract
Child terms with annotated genes: trachea mesenchyme (76); trachea epithelium (145); trachea vascular element (3); carina trachea (6); trachea cartilaginous ring (51); trachea smooth muscle (12); trachealis (1); trachea blood vessel (6); trachea connective tissue (44)
Aspect: anatomical structure

Genes expressed here, continued:
- Syt11: (TS22, RNA in situ) PMID:14681479
- Lta4h: (TS22, RNA in situ) PMID:14681479
- Sema3f: (TS28, knock-in reporter) PMID:24194600
- Kif1b: (TS28, knock-in reporter) PMID:24194600
- Nub1 (negative regulator of ubiquitin-like proteins 1): (TS28, knock-in reporter) PMID:24194600
- Eppk1: (TS23, RNA in situ) PMID:21267068
- Gna13: (TS28, knock-in reporter) PMID:24194600
- Epas1: (TS28, knock-in reporter) PMID:24194600
- Dnmt1 (DNA methyltransferase 1): (TS22, RNA in situ) PMID:14681479
- Krt4: (TS23, RNA in situ) PMID:21267068
- Csk: (TS28, knock-in reporter) PMID:24194600
- Echs1: (TS22, RNA in situ) PMID:14681479
- Ing2 (inhibitor of growth family, member 2): (TS28, knock-in reporter) PMID:24194600
- Trpm7 (transient receptor potential cation channel, subfamily M, member 7): (TS28, knock-in reporter) PMID:24194600
- Ramp1: (TS28, knock-in reporter) PMID:24194600
- Ubp1: (TS28, knock-in reporter) PMID:24194600
- Tsc22d1 (TSC22 domain family, member 1): (TS22, RNA in situ) PMID:14681479
- Rnf149: (TS22, RNA in situ) PMID:14681479
- Sec11c: (TS22, RNA in situ) PMID:14681479; (TS23, RNA in situ) PMID:21267068
- Cldn8 (claudin 8): (TS22, RNA in situ) PMID:14681479; (TS23, RNA in situ) PMID:21267068
- Esd: (TS22, RNA in situ) PMID:14681479
- Wnt7a: (TS22, RNA in situ) PMID:14681479; (TS22, RNA in situ) PMID:17953485
- Cpe: (TS22, RNA in situ) PMID:14681479
- Irx1 (Iroquois homeobox 1): (TS28, knock-in reporter) PMID:24194600; (TS22, RNA in situ) PMID:14681479; 1 more
- Sirt4: (TS28, knock-in reporter) PMID:24194600
- Ywhag: (TS22, RNA in situ) PMID:14681479
- Syt13: (TS22, RNA in situ) PMID:14681479
- Galnt1: (TS23, RNA in situ) PMID:21267068; (TS22, RNA in situ) PMID:14681479
- Phf6: (TS23, RNA in situ) PMID:21267068
- Rad51ap1: (TS28, knock-in reporter) PMID:24194600
- Timp3: (TS28, knock-in reporter) PMID:24194600
- Bzw2: (TS28, knock-in reporter) PMID:24194600
- Dpm2: (TS28, knock-in reporter) PMID:24194600
- Rab3ip: (TS28, knock-in reporter) PMID:24194600
- Sox9: (TS21, RNA in situ) PMID:28069589; (TS22, RNA in situ) PMID:14681479; 11 more
- Hs6st1: (TS22, RNA in situ) PMID:14681479
- Egfr: (TS23, RNA in situ) PMID:21267068
- R3hdm1: (TS28, knock-in reporter) PMID:24194600
- Rbm4b: (TS28, knock-in reporter) PMID:24194600
- Memo1 (mediator of cell motility 1): (TS22, RNA in situ) PMID:14681479
- Cx3cl1: (TS23, RNA in situ) PMID:21267068
- Jtb: (TS28, knock-in reporter) PMID:24194600
- Snx5 (sorting nexin 5): (TS23, RNA in situ) PMID:21267068
- Ctdsp1: (TS28, knock-in reporter) PMID:24194600
- Klhl5: (TS28, knock-in reporter) PMID:24194600
- Hoxa4: (TS20, RNA in situ); (TS20, RNA in situ) PMID:2576400
- Stk38: (TS28, knock-in reporter) PMID:24194600
- Dcaf17: (TS23, RNA in situ) PMID:21267068
- Pmch: (TS28, knock-in reporter) PMID:24194600
- Pde6d: (TS22, RNA in situ) PMID:14681479
- Cfap157: (TS28, RT-PCR) PMID:27965440
- Eci2: (TS28, knock-in reporter) PMID:24194600
- Col1a2: (TS28, knock-in reporter) PMID:24194600
- Ovol1: (TS28, knock-in reporter) PMID:24194600
- Epb41l4b: (TS28, knock-in reporter) PMID:24194600
- Spata2: (TS28, knock-in reporter) PMID:24194600
- Spata6: (TS28, knock-in reporter) PMID:24194600
- Dcps: (TS28, knock-in reporter) PMID:24194600
- Hoxb4: (TS20, RNA in situ) PMID:2576400; (TS20, RNA in situ) PMID:8703472
- Sprr1b: (TS28, knock-in reporter) PMID:24194600
- Scrib: (TS23, RNA in situ) PMID:12499390; (TS17, RNA in situ) PMID:12499390
- Gpr137b: (TS28, knock-in reporter) PMID:24194600
- Rbp4: (TS28, knock-in reporter) PMID:24194600
- Exosc8: (TS28, knock-in reporter) PMID:24194600
- Cul5: (TS28, knock-in reporter) PMID:24194600
- Atp5pf: (TS22, RNA in situ) PMID:14681479
- Sgta: (TS28, knock-in reporter) PMID:24194600
- Fgfr3: (TS22, RNA in situ) PMID:14681479
- Cdh11: (TS22, RNA in situ) PMID:14681479
- Slc39a8: (TS28, knock-in reporter) PMID:24194600
- Col9a2: (TS28, knock-in reporter) PMID:24194600
- Furin: (TS28, knock-in reporter) PMID:24194600
- Alg14: (TS28, knock-in reporter) PMID:24194600
- Llgl2: (TS23, RNA in situ) PMID:21267068; (TS28, knock-in reporter) PMID:24194600
- Dapk1: (TS28, knock-in reporter) PMID:24194600; (TS28, northern) PMID:11485996; 1 more
- Os9: (TS22, RNA in situ) PMID:14681479
- Pde3b: (TS28, knock-in reporter) PMID:24194600
- Sars2: (TS22, RNA in situ) PMID:14681479
- Tcf7l1: (TS22, RNA in situ) PMID:14681479
- Tmem222: (TS28, knock-in reporter) PMID:24194600
- Msx1: (TS19, RT-PCR) PMID:26093309; (TS21, RT-PCR) PMID:26093309
- Cdca7: (TS22, RNA in situ) PMID:14681479
- Arap1: (TS28, knock-in reporter) PMID:24194600
- Heg1: (TS28, knock-in reporter) PMID:24194600
- Castor1 (cytosolic arginine sensor for mTORC1 subunit 1): (TS28, knock-in reporter) PMID:24194600
- P2rx6: (TS28, knock-in reporter) PMID:24194600
- Foxo3: (TS28, knock-in reporter) PMID:24194600
- Ckap4: (TS28, knock-in reporter) PMID:24194600
- Hnrnpdl: (TS22, RNA in situ) PMID:14681479
- Rec8: (TS22, RNA in situ) PMID:14681479
- Cox6c: (TS22, RNA in situ) PMID:14681479
- Sh3tc2: (TS28, knock-in reporter) PMID:24194600
- Unc13b: (TS28, knock-in reporter) PMID:24194600
- Pdk4: (TS28, knock-in reporter) PMID:24194600
- Acsl3: (TS22, RNA in situ) PMID:14681479
- Pdgfa (platelet derived growth factor, alpha): (TS23, RNA in situ) PMID:21267068
- Arrdc1: (TS28, knock-in reporter) PMID:24194600
- Sdhb: (TS22, RNA in situ) PMID:14681479
- Vps37d (vacuolar protein sorting 37D): (TS28, knock-in reporter) PMID:24194600
- Thada (thyroid adenoma associated): (TS28, knock-in reporter) PMID:24194600
- Abca1: (TS28, knock-in reporter) PMID:24194600
- Frmd4b (FERM domain containing 4B): (TS28, knock-in reporter) PMID:24194600
- Cbr1: (TS22, RNA in situ) PMID:14681479
- Ppp6r2 (protein phosphatase 6, regulatory subunit 2): (TS28, knock-in reporter) PMID:24194600
- Hibadh: (TS28, knock-in reporter) PMID:24194600
- Hmgn1: (TS22, RNA in situ) PMID:14681479
- Fdft1: (TS22, RNA in situ) PMID:14681479
- Atp1a2: (TS22, RNA in situ) PMID:14681479
- Anxa11: (TS22, RNA in situ) PMID:14681479
- Csl: (TS22, RNA in situ) PMID:14681479
- Boc: (TS28, knock-in reporter) PMID:24194600; (TS23, RNA in situ) PMID:21267068
- Mapkapk2 (MAP kinase-activated protein kinase 2): (TS28, knock-in reporter)
- Tbk1: (TS22, RNA in situ) PMID:14681479
- Sesn1: (TS28, knock-in reporter) PMID:24194600
- Cmklr2: (TS27, RT-PCR) PMID:24589776; (TS28, RT-PCR) PMID:24589776
- Spast: (TS22, RNA in situ) PMID:14681479
- Prr15l: (TS23, RNA in situ) PMID:21267068; (TS28, knock-in reporter) PMID:24194600
- Nrip1: (TS22, RNA in situ) PMID:14681479
- Lhx3: (TS22, RNA in situ) PMID:14681479
- Usp3: (TS28, knock-in reporter) PMID:24194600
- Ube3b: (TS22, RNA in situ) PMID:14681479
- Lsr: (TS23, RNA in situ) PMID:21267068
- Stx18: (TS28, knock-in reporter) PMID:24194600
- Golga3: (TS28, knock-in reporter) PMID:24194600
- Adi1: (TS22, RNA in situ) PMID:14681479
- Ncoa1: (TS28, knock-in reporter) PMID:24194600
- Gdi2: (TS22, RNA in situ) PMID:14681479
- Cript: (TS28, knock-in reporter) PMID:24194600
- Rcn3 (reticulocalbin 3, EF-hand calcium binding domain): (TS28, knock-in reporter) PMID:24194600
- Foxp2: (TS23, RNA in situ) PMID:21267068
- Dctn2: (TS28, knock-in reporter) PMID:24194600
- Atp1b1: (TS22, RNA in situ) PMID:14681479
- Prrx1: (TS22, RNA in situ) PMID:14681479
- Tiam2: (TS22, RNA in situ) PMID:10364228
- Rarg: (TS21, RNA in situ) PMID:2161730; (TS22, RNA in situ) PMID:2161730
- Lrrcc1: (TS28, knock-in reporter) PMID:24194600
- Srsf11: (TS28, knock-in reporter) PMID:24194600
- Ldha: (TS22, RNA in situ) PMID:14681479
- Ints10: (TS28, knock-in reporter) PMID:24194600
- Tmem50b: (TS22, RNA in situ) PMID:14681479
- Cdk4: (TS22, RNA in situ) PMID:14681479
- Crbn: (TS28, knock-in reporter) PMID:24194600
- Efemp1: (TS28, knock-in reporter) PMID:24194600
- Npc2: (TS23, RNA in situ) PMID:21267068
- Fh1: (TS22, RNA in situ) PMID:14681479
- Hspb8: (TS22, RNA in situ) PMID:14681479
- Pbx3: (TS28, knock-in reporter) PMID:24194600
- Gch1: (TS22, RNA in situ) PMID:14681479
- Nin: (TS28, knock-in reporter) PMID:24194600
- Sox11: (TS22, RNA in situ) PMID:14681479
- Fbln7: (TS23, RNA in situ) PMID:21267068
- Rev3l: (TS28, knock-in reporter) PMID:24194600
- Ptch1: (TS19, RT-PCR) PMID:18342301
- Bbs4 (Bardet-Biedl syndrome 4): (TS28, knock-in reporter) PMID:24194600
- Dnajc9: (TS28, knock-in reporter) PMID:24194600
- Dpyd: (TS22, RNA in situ) PMID:14681479
- Polr3e: (TS22, RNA in situ) PMID:14681479
- Syne3: (TS28, knock-in reporter) PMID:24194600
- Tmco6: (TS28, knock-in reporter) PMID:24194600
- Papola: (TS22, RNA in situ) PMID:14681479
- Csrp1: (TS22, RNA in situ) PMID:14681479; (TS23, RNA in situ) PMID:21267068
- Tmed3 (transmembrane p24 trafficking protein 3): (TS28, knock-in reporter) PMID:24194600
- Tbx3: (TS23, RNA in situ) PMID:21267068
- Syn3: (TS28, knock-in reporter) PMID:24194600
- Dazap1: (TS22, RNA in situ) PMID:14681479
- Arid1b: (TS22, RNA in situ) PMID:14681479
- Pom121 (nuclear pore membrane protein 121): (TS28, knock-in reporter) PMID:24194600
- Elf1: (TS22, RNA in situ) PMID:14681479; (TS23, RNA in situ) PMID:21267068
- Amigo1: (TS28, knock-in reporter) PMID:24194600
- Pde4d: (TS22, RNA in situ) PMID:14681479
- Ep400: (TS28, knock-in reporter) PMID:24194600
- Sema4d (sema domain, immunoglobulin domain (Ig), transmembrane domain (TM) and short cytoplasmic domain, (semaphorin) 4D): (TS28, knock-in reporter) PMID:24194600
- Igsf5: (TS22, RNA in situ) PMID:14681479
- Col6a1: (TS22, immunohistochemistry) PMID:8806434
- Srgap3: (TS22, RNA in situ) PMID:14681479
- Pnrc1: (TS22, RNA in situ) PMID:14681479
- Ica1: (TS28, knock-in reporter) PMID:24194600
- Gabrb1: (TS22, RNA in situ) PMID:14681479; (TS22, RNA in situ) PMID:17953485
- Gsta4: (TS23, RNA in situ) PMID:21267068; (TS22, RNA in situ) PMID:14681479
- Ntf3: (TS22, RNA in situ) PMID:14681479
- Rbm34: (TS28, knock-in reporter) PMID:24194600
- Ugt1a6b: (TS22, RNA in situ) PMID:14681479; (TS23, RNA in situ) PMID:21267068
- Gpx8: (TS22, RNA in situ) PMID:14681479
- Rimklb: (TS28, knock-in reporter) PMID:24194600
- Aldoc: (TS28, knock-in reporter) PMID:24194600
- Il6ra: (TS28, knock-in reporter) PMID:24194600
- Erg: (TS22, RNA in situ) PMID:14681479; (TS23, RNA in situ) PMID:21267068
- Crispld2: (TS28, knock-in reporter) PMID:24194600
- Nuf2: (TS22, RNA in situ) PMID:14681479
- Tmem14a: (TS28, knock-in reporter) PMID:24194600
- Slc13a1: (TS22, RNA in situ) PMID:14681479
- Matcap2: (TS28, knock-in reporter) PMID:24194600
- Chrac1: (TS28, knock-in reporter) PMID:24194600
- Gcat: (TS22, RNA in situ) PMID:14681479
- Tafa1: (TS28, knock-in reporter) PMID:24194600
- Aldh7a1: (TS22, RNA in situ) PMID:14681479
- Suclg2 (succinate-Coenzyme A ligase, GDP-forming, beta subunit): (TS22, RNA in situ) PMID:14681479
- Ca13: (TS22, RNA in situ) PMID:14681479; (TS23, RNA in situ) PMID:21267068
- Ahrr: (TS28, knock-in reporter) PMID:24194600
- Muc5ac (mucin 5, subtypes A and C, tracheobronchial/gastric): (TS27, immunohistochemistry) PMID:26882546
- Gapdh: (TS22, RNA in situ) PMID:14681479
- Slc41a1: (TS28, knock-in reporter) PMID:24194600
- Srp9: (TS28, knock-in reporter) PMID:24194600
- Gmppb: (TS22, RNA in situ) PMID:14681479
- G3bp1: (TS28, knock-in reporter) PMID:24194600; (TS22, RNA in situ) PMID:14681479
- Ptch2: (TS28, knock-in reporter)
- Hoxc5: (TS20, RNA in situ) PMID:1976088
- Fut4: (TS15, immunohistochemistry) PMID:9615392
- Smim11: (TS22, RNA in situ) PMID:14681479; (TS28, knock-in reporter) PMID:24194600
- Gja1: (TS22, RNA in situ) PMID:14681479
- Srprb: (TS28, knock-in reporter) PMID:24194600
- Tada1: (TS28, knock-in reporter) PMID:24194600
- Crat: (TS22, RNA in situ) PMID:14681479
- Bglap3: (TS23, RNA in situ) PMID:21267068
- Kifc3: (TS28, knock-in reporter) PMID:24194600
- Sema3d: (TS23, RNA in situ) PMID:21267068
- Ecscr: (TS28, knock-in reporter) PMID:24194600
- Eps8l2: (TS28, knock-in reporter) PMID:24194600; (TS23, RNA in situ) PMID:21267068
- C1qtnf5: (TS28, knock-in reporter) PMID:24194600
- Fxyd3 (FXYD domain-containing ion transport regulator 3): (TS23, RNA in situ) PMID:21267068
- Acat2: (TS22, RNA in situ) PMID:14681479; (TS28, knock-in reporter) PMID:24194600
- Pcdh17: (TS22, RNA in situ) PMID:14681479
- Grhl3: (TS23, RNA in situ) PMID:16831572; (TS22, RNA in situ) PMID:16831572; 3 more
- Runx1t1: (TS22, RNA in situ) PMID:14681479
- Acaca: (TS22, RNA in situ) PMID:14681479
- Psat1: (TS22, RNA in situ) PMID:14681479
- Trim2: (TS23, RNA in situ) PMID:21267068
- Actc1: (TS22, RNA in situ) PMID:14681479
- Ak4: (TS22, RNA in situ) PMID:14681479
- Slc40a1: (TS28, knock-in reporter)
- Tmub2: (TS28, knock-in reporter) PMID:24194600
- Ppm1l: (TS23, RNA in situ) PMID:21267068
- Iars2: (TS22, RNA in situ) PMID:14681479
- Lap3: (TS22, RNA in situ) PMID:14681479
- Gpam: (TS22, RNA in situ) PMID:14681479
- Nudc: (TS22, RNA in situ) PMID:14681479
- Emp2: (TS23, RNA in situ) PMID:21267068
- Sfn: (TS22, RNA in situ) PMID:14681479
- Fgf2: (TS28, knock-in reporter) PMID:24194600
- Hdac10: (TS28, knock-in reporter) PMID:24194600
- Cib1: (TS28, knock-in reporter) PMID:24194600
- Traf4: (TS22, RNA in situ) PMID:14681479
- Ypel3: (TS28, knock-in reporter) PMID:24194600
- Runx3: (TS22, RNA in situ) PMID:14681479
- Sars1: (TS28, knock-in reporter) PMID:24194600
- Ier5l: (TS23, RNA in situ) PMID:21267068
- Mcrs1: (TS28, knock-in reporter) PMID:24194600
- Ecrg4: (TS23, RNA in situ) PMID:21267068
- Nsun7 (NOL1/NOP2/Sun domain family, member 7): (TS28, knock-in reporter) PMID:24194600
- Snapc1: (TS28, knock-in reporter) PMID:24194600
- Ubr4: (TS22, RNA in situ) PMID:14681479
- Dab1: (TS22, RNA in situ) PMID:14681479
- Muc5b: (TS28, RT-PCR) PMID:19110483
- Ttll6: (TS28, knock-in reporter) PMID:24194600
- Rab34: (TS28, knock-in reporter) PMID:24194600
- Npm3: (TS28, knock-in reporter) PMID:24194600
- Mars2: (TS28, knock-in reporter) PMID:24194600
- Lrrc8a (leucine rich repeat containing 8A VRAC subunit A): (TS28, knock-in reporter) PMID:24194600
- Serpinb5: (TS23, RNA in situ) PMID:21267068
- Atf6b: (TS28, knock-in reporter) PMID:24194600
- Epb41l1: (TS23, RNA in situ) PMID:21267068; (TS28, knock-in reporter) PMID:24194600
- Rrp8: (TS28, knock-in reporter) PMID:24194600
- Lamtor1: (TS28, knock-in reporter) PMID:24194600
- Fkbp3: (TS22, RNA in situ) PMID:14681479
- Get1: (TS28, knock-in reporter) PMID:24194600
- Ccn2: (TS23, RNA in situ) PMID:21267068; (TS22, immunohistochemistry) PMID:10595311
- Pabir2: (TS23, RNA in situ) PMID:21267068
- Pgam1 (phosphoglycerate mutase 1): (TS22, RNA in situ) PMID:14681479
- Atp5pd: (TS22, RNA in situ) PMID:14681479
- Nhlh2: (TS28, knock-in reporter) PMID:24194600
- Prkcz: (TS22, RNA in situ) PMID:14681479
- Phc1: (TS22, RNA in situ) PMID:14681479
- Coro1a: (TS28, knock-in reporter) PMID:24194600
- Rabl6: (TS28, knock-in reporter) PMID:24194600
- Nudt14 (nudix hydrolase 14): (TS28, knock-in reporter) PMID:24194600
- Ppm1m: (TS28, knock-in reporter) PMID:24194600
- Clcc1: (TS28, knock-in reporter) PMID:24194600
- Fzd3: (TS28, knock-in reporter) PMID:24194600
- Col18a1: (TS22, RNA in situ) PMID:14681479; (TS28, knock-in reporter) PMID:24194600
- Ugt2b34: (TS23, RNA in situ) PMID:21267068; (TS22, RNA in situ) PMID:14681479
- Kif15: (TS22, RNA in situ) PMID:14681479
- Ahcy: (TS22, RNA in situ) PMID:14681479
- Gnpnat1: (TS22, RNA in situ) PMID:14681479
- Arhgap44: (TS23, RNA in situ) PMID:21267068
- Zfand5: (TS22, RNA in situ) PMID:14681479
- Col2a1: (TS20, RT-PCR) PMID:33195234; (TS20, RT-PCR) PMID:26093309; 7 more
- Tnxb: (TS28, knock-in reporter) PMID:24194600
- Zfp516: (TS22, RNA in situ) PMID:14681479
- Epcam: (TS22, RNA in situ) PMID:14681479
- Cd248: (TS28, knock-in reporter) PMID:24194600
- Chn1: (TS28, knock-in reporter) PMID:24194600
- Hip1r: (TS23, RNA in situ) PMID:21267068
- Lamp5: (TS23, RNA in situ) PMID:21267068
- Cnot6: (TS22, RNA in situ) PMID:14681479
- Qars1: (TS22, RNA in situ) PMID:14681479
- Tns3 (tensin 3): (TS23, RNA in situ) PMID:21267068
- Ets2: (TS22, RNA in situ) PMID:14681479
- Edn2: (TS28, knock-in reporter) PMID:24194600
- Atf2: (TS28, knock-in reporter) PMID:24194600
- Tulp3: (TS28, knock-in reporter) PMID:24194600
- Rnf11: (TS22, RNA in situ) PMID:14681479
- Cp: (TS28, knock-in reporter) PMID:24194600
- Rdx (radixin): (TS28, knock-in reporter) PMID:24194600
- Mageh1: (TS22, RNA in situ) PMID:14681479
- Foxo1: (TS28, knock-in reporter) PMID:24194600
- Notch3: (TS22, RNA in situ) PMID:14681479; (TS28, knock-in reporter) PMID:24194600
- Gnao1 (guanine nucleotide binding protein, alpha O): (TS28, knock-in reporter) PMID:24194600
- Tcf12: (TS22, RNA in situ) PMID:14681479
- AU021092 (expressed sequence AU021092): (TS28, RNA in situ) PMID:20578903; (TS25, RNA in situ) PMID:20578903
- Wls: (TS19, RT-PCR) PMID:26093309; (TS21, RT-PCR) PMID:26093309
- Zfp7: (TS23, RNA in situ) PMID:21267068
- Tox4: (TS28, knock-in reporter) PMID:24194600
- Gpnmb: (TS23, RNA in situ) PMID:21267068
- Dmac2l: (TS28, knock-in reporter) PMID:24194600
- Chrd: (TS23, RNA in situ) PMID:10767089; (TS22, RNA in situ) PMID:14681479
- Dld: (TS22, RNA in situ) PMID:14681479
- Ca12: (TS22, RNA in situ) PMID:14681479
- Dicer1: (TS28, knock-in reporter) PMID:24194600; (TS22, RNA in situ) PMID:14681479
- Jam2: (TS28, knock-in reporter) PMID:24194600
- Glmn: (TS24, RNA in situ) PMID:15053987
- Grhl2: (TS22, RNA in situ) PMID:14681479; (TS23, RNA in situ) PMID:21267068; 1 more
- Cited4: (TS28, knock-in reporter) PMID:24194600
- Hc: (TS28, knock-in reporter) PMID:24194600
- Aldh1a1: (TS22, RNA in situ) PMID:14681479
- Slc7a2: (TS28, knock-in reporter) PMID:24194600; (TS23, RNA in situ) PMID:21267068
- Grb7: (TS23, RNA in situ) PMID:21267068
- Dnajc7 (DnaJ heat shock protein family (Hsp40) member C7): (TS28, knock-in reporter) PMID:24194600
- Efna5: (TS22, RNA in situ) PMID:14681479
- Krtap17-1: (TS28, knock-in reporter) PMID:24194600
- Tcf7: (TS22, RNA in situ) PMID:14681479
- Glis3: (TS22, RNA in situ) PMID:14500813
- Man1a2: (TS22, RNA in situ) PMID:14681479
- Plekhg3: (TS23, RNA in situ) PMID:21267068
- Cxcl12: (TS24, immunohistochemistry) PMID:18648536; (TS27, immunohistochemistry) PMID:19462459; 1 more
- Pex26 (peroxisomal biogenesis factor 26): (TS28, knock-in reporter) PMID:24194600
- Mtmr3 (myotubularin related protein 3): (TS28, knock-in reporter) PMID:24194600
- Mettl16: (TS28, knock-in reporter) PMID:24194600
- Plcb4: (TS22, RNA in situ) PMID:14681479; (TS28, knock-in reporter) PMID:24194600
- Ndufv1: (TS28, knock-in reporter) PMID:24194600
- Myo1h (myosin 1H): (TS28, knock-in reporter) PMID:24194600
- Akr1c14: (TS28, knock-in reporter) PMID:24194600
- Arid5b: (TS16, RNA in situ) PMID:11404092; (TS17, RNA in situ) PMID:11404092
- Pcp4: (TS22, RNA in situ) PMID:14681479
- Mob2: (TS28, knock-in reporter) PMID:24194600
- Nr2f6: (TS22, RNA in situ) PMID:14681479
- Cyp26a1: (TS24, RNA in situ) PMID:10862743; (TS22, RNA in situ) PMID:14681479
- Tmod3: (TS22, RNA in situ) PMID:14681479
- Nme7: (TS22, RNA in situ) PMID:14681479
- Rpusd2: (TS28, knock-in reporter) PMID:24194600
- Pmepa1: (TS28, knock-in reporter) PMID:24194600
- Pkd1: (TS28, knock-in reporter) PMID:24194600
- Trp63: (TS26, immunohistochemistry) PMID:28827394
- Ch25h: (TS28, knock-in reporter) PMID:24194600
- Dmp1: (TS28, knock-in reporter) PMID:24194600
- Stx2: (TS28, knock-in reporter) PMID:24194600
- Elavl1: (TS28, knock-in reporter) PMID:24194600
- Zdhhc24: (TS28, knock-in reporter) PMID:24194600
- Dhx16: (TS28, knock-in reporter) PMID:24194600
- Gpr20: (TS28, knock-in reporter) PMID:24194600
- Bmp6: (TS19, RT-PCR) PMID:26093309; (TS21, RT-PCR) PMID:26093309
- Supt16: (TS22, RNA in situ) PMID:14681479
- Calm2: (TS22, RNA in situ) PMID:14681479
- Sik1: (TS28, knock-in reporter) PMID:24194600; (TS23, RNA in situ) PMID:21267068; 1 more
- Dnajb12: (TS28, knock-in reporter) PMID:24194600
- Mapk1: (TS22, RNA in situ) PMID:14681479
- Pkn3: (TS28, knock-in reporter) PMID:24194600
- Paqr7: (TS28, knock-in reporter) PMID:24194600
- Pard3: (TS28, knock-in reporter) PMID:24194600
- Itpa: (TS22, RNA in situ) PMID:14681479
- Fam72a: (TS28, knock-in reporter) PMID:24194600
- Baiap2: (TS28, knock-in reporter) PMID:24194600
- Ubxn7 (UBX domain protein 7): (TS28, knock-in reporter) PMID:24194600
- Herpud2: (TS28, knock-in reporter) PMID:24194600
- Adamts15: (TS28, knock-in reporter) PMID:24194600
- Rgs4 (regulator of G-protein signaling 4): (TS28, knock-in reporter)
- Zwilch: (TS28, knock-in reporter) PMID:24194600
- Morc3 (microrchidia 3): (TS22, RNA in situ) PMID:12466854
- Pdlim5: (TS23, RNA in situ) PMID:21267068
- Adsl: (TS28, knock-in reporter) PMID:24194600; (TS22, RNA in situ) PMID:14681479
- Slc46a3: (TS28, knock-in reporter) PMID:24194600
- Spi1: (TS28, knock-in reporter) PMID:24194600
- Orai1: (TS28, knock-in reporter) PMID:24194600
- Jun: (TS22, RNA in situ) PMID:14681479
- Cdcp1: (TS23, RNA in situ) PMID:21267068
- Ces1d: (TS22, RNA in situ) PMID:14681479
- Tcaim: (TS28, knock-in reporter) PMID:24194600
- Parp11: (TS28, knock-in reporter) PMID:24194600
- Get3: (TS23, RNA in situ) PMID:21267068
- Ascc2: (TS28, knock-in reporter) PMID:24194600
- Anks1: (TS28, knock-in reporter) PMID:24194600
- Myh9: (TS23, RNA in situ) PMID:21267068
- Rcan1: (TS22, RNA in situ) PMID:14681479
- Ermp1: (TS28, knock-in reporter) PMID:24194600
- Ccn1: (TS22, RNA in situ) PMID:14681479
- Snai2: (TS28, knock-in reporter) PMID:24194600
- Yod1 (YOD1 deubiquitinase): (TS28, knock-in reporter) PMID:24194600
- Pcnx3: (TS28, knock-in reporter) PMID:24194600
- Vti1a: (TS28, knock-in reporter) PMID:24194600
- Akap11: (TS28, knock-in reporter) PMID:24194600
- Il16: (TS23, RNA in situ) PMID:21267068
- Popdc1: (TS28, knock-in reporter) PMID:24194600
- Ivd: (TS22, RNA in situ) PMID:14681479
- Agk: (TS22, RNA in situ) PMID:14681479
- Tpi1 (triosephosphate isomerase 1): (TS22, RNA in situ) PMID:14681479
- Rad54b: (TS22, RNA in situ) PMID:14681479
- Rhbdf1: (TS28, knock-in reporter) PMID:24194600
- Ift43: (TS28, knock-in reporter) PMID:24194600
- Dkk4: (TS22, RNA in situ) PMID:14681479
- Tenm1: (TS22, RNA in situ) PMID:14681479
- Nemf: (TS28, knock-in reporter) PMID:24194600
- Gnai2: (TS22, RNA in situ) PMID:14681479
- Trp53bp2 (transformation related protein 53 binding protein 2): (TS22, RNA in situ) PMID:14681479
- Btf3l4: (TS22, RNA in situ) PMID:14681479
- Ccdc39 (coiled-coil domain containing 39): (TS28, knock-in reporter) PMID:24194600
- 4930563E22Rik: (TS28, knock-in reporter) PMID:24194600
- Psme1 (proteasome (prosome, macropain) activator subunit 1 (PA28 alpha)): (TS28, knock-in reporter) PMID:24194600
- Grk5: (TS28, knock-in reporter) PMID:24194600
- Klhdc2: (TS28, knock-in reporter) PMID:24194600
- Nol4l: (TS28, knock-in reporter) PMID:24194600
- Gli1: (TS19, RT-PCR) PMID:20034104; (TS21, RT-PCR) PMID:20034104
- Armc2: (TS28, knock-in reporter) PMID:24194600
- Gprc5a: (TS23, RNA in situ) PMID:21267068
- Pax6: (TS22, RNA in situ) PMID:17953485
- Cdca7l (cell division cycle associated 7 like): (TS23, RNA in situ) PMID:21267068
- Mef2c: (TS22, RNA in situ) PMID:14681479
- Cbln3: (TS28, knock-in reporter) PMID:24194600
- Shf (Src homology 2 domain containing F): (TS28, knock-in reporter) PMID:24194600
- Nkx2-4: (TS22, RNA in situ) PMID:14681479
- Trappc10: (TS22, RNA in situ) PMID:14681479
- Fbxo31: (TS28, knock-in reporter) PMID:24194600
- Prkg1: (TS28, knock-in reporter) PMID:24194600
- Per2: (TS23, RNA in situ) PMID:21267068; (TS22, RNA in situ) PMID:14681479
- Socs1: (TS28, knock-in reporter) PMID:24194600
- Sptlc3: (TS23, RNA in situ) PMID:21267068
- Sugt1: (TS28, knock-in reporter) PMID:24194600
- Mapkbp1: (TS28, knock-in reporter) PMID:24194600
- Gpd2 (glycerol phosphate dehydrogenase 2, mitochondrial): (TS22, RNA in situ) PMID:14681479
- Nfe2l2: (TS22, RNA in situ) PMID:14681479; (TS23, RNA in situ) PMID:21267068
- Nphp1: (TS28, knock-in reporter) PMID:24194600
- Krt10: (TS23, RNA in situ) PMID:21267068
- Kif21a: (TS28, knock-in reporter) PMID:24194600
- Pde5a: (TS22, RNA in situ) PMID:14681479
- Hspb7: (TS22, RNA in situ) PMID:14681479
- Rnf31: (TS28, knock-in reporter) PMID:24194600
- Cyb5r1: (TS22, RNA in situ) PMID:14681479
- Stk32b: (TS23, RNA in situ) PMID:21267068
- Tubg1: (TS27, immunohistochemistry) PMID:26882546
- Ogt: (TS22, RNA in situ) PMID:14681479
- Colec12: (TS23, RNA in situ) PMID:21267068
- Try4 (trypsin 4): (TS28, knock-in reporter) PMID:24194600
- Sort1 (sortilin 1): (TS28, knock-in reporter) PMID:24194600
- Speg: (TS26, knock-in reporter) PMID:19118250
- Notum (notum palmitoleoyl-protein carboxylesterase): (TS23, RNA in situ) PMID:21267068; (TS22, RNA in situ) PMID:29428562
- Sstr4: (TS28, knock-in reporter) PMID:24194600
- Zfp346: (TS28, knock-in reporter) PMID:24194600
- Alcam: (TS23, RNA in situ) PMID:21267068
- Pcgf1: (TS28, knock-in reporter) PMID:24194600
- Zfp395: (TS28, knock-in reporter) PMID:24194600
- Arglu1: (TS28, RT-PCR) PMID:30698747
- Tpgs2: (TS28, knock-in reporter) PMID:24194600
- Timm22: (TS28, knock-in reporter) PMID:24194600
- Cdon: (TS23, RNA in situ) PMID:10974670
- Prdx2: (TS22, RNA in situ) PMID:14681479
- Col4a3: (TS28, knock-in reporter) PMID:24194600
- Tspan11 (tetraspanin 11): (TS28, knock-in reporter) PMID:24194600
- Rabl2: (TS28, knock-in reporter) PMID:24194600
- S100a10 (S100 calcium binding protein A10 (calpactin)): (TS22, RNA in situ) PMID:14681479
- Eva1c: (TS22, RNA in situ) PMID:14681479
- Grhl1: (TS20, RNA in situ) PMID:16831572; (TS22, RNA in situ) PMID:16831572; 3 more
- Lama5 (laminin, alpha 5): (TS23, RNA in situ) PMID:21267068; (TS28, knock-in reporter) PMID:24194600
- Arrb1 (arrestin, beta 1): (TS28, knock-in reporter) PMID:24194600
- Acan: (TS20, RT-PCR) PMID:33195234; (TS23, RT-PCR) PMID:33195234; 3 more
- Cep164: (TS28, knock-in reporter) PMID:24194600
- Smc4: (TS22, RNA in situ) PMID:14681479
- Plekha8: (TS28, knock-in reporter) PMID:24194600
- Ccnl2: (TS22, RNA in situ) PMID:14681479
- Tmem119: (TS28, knock-in reporter) PMID:24194600
- Mpp2: (TS28, knock-in reporter) PMID:24194600
- Dnaja1: (TS28, knock-in reporter) PMID:24194600
- Acap1 (ArfGAP with coiled-coil, ankyrin repeat and PH domains 1): (TS28, knock-in reporter) PMID:24194600
- Rap2b: (TS28, knock-in reporter) PMID:24194600
- Rnf10: (TS28, knock-in reporter) PMID:24194600
- Polr2h (polymerase (RNA) II (DNA directed) polypeptide H): (TS28, knock-in reporter) PMID:24194600
- Chst3: (TS28, knock-in reporter)
- Hoxc4: (TS20, RNA in situ) PMID:1363091
- Fbxl20: (TS28, knock-in reporter) PMID:24194600
- Vps4a: (TS28, knock-in reporter) PMID:24194600
- Ap1m2: (TS23, RNA in situ) PMID:21267068
- Tnfrsf1a: (TS28, knock-in reporter) PMID:24194600
- Fgf14: (TS22, RNA in situ) PMID:14681479; (TS22, RNA in situ) PMID:17953485
- Gfod2: (TS28, knock-in reporter) PMID:24194600
- Foxj2: (TS22, RNA in situ) PMID:14681479
- Mapk8ip2 (mitogen-activated protein kinase 8 interacting protein 2): (TS22, RNA in situ) PMID:14681479
- Idh1: (TS22, RNA in situ) PMID:14681479
- Ctps1: (TS22, RNA in situ) PMID:14681479
- Pold3: (TS22, RNA in situ) PMID:14681479
- Bola1: (TS28, knock-in reporter) PMID:24194600
- Pptc7: (TS28, knock-in reporter) PMID:24194600
- Fitm2: (TS28, knock-in reporter) PMID:24194600
- Bcs1l: (TS28, knock-in reporter) PMID:24194600
- Cdh4: (TS22, RNA in situ) PMID:14681479
- Gpr85: (TS23, RNA in situ) PMID:21267068
- Cops7a (COP9 signalosome subunit 7A): (TS28, knock-in reporter) PMID:24194600
- Adat1 (adenosine deaminase, tRNA-specific 1): (TS22, RNA in situ) PMID:14681479
- Ift88: (TS28, knock-in reporter) PMID:24194600
- Myh11: (TS17, knock-in reporter) PMID:33356387; (TS23, immunohistochemistry) PMID:8620598
- Zscan21: (TS28, knock-in reporter) PMID:24194600
- Snx3 (sorting nexin 3): (TS28, knock-in reporter) PMID:24194600
- BC002059: (TS23, RNA in situ) PMID:21267068
- Tmx2: (TS28, knock-in reporter) PMID:24194600
- Nek2: (TS28, knock-in reporter) PMID:24194600
- Polr3h: (TS22, RNA in situ) PMID:14681479
- Slc35b4 (solute carrier family 35, member B4): (TS28, knock-in reporter) PMID:24194600
- Vps39: (TS28, knock-in reporter) PMID:24194600
- Mdh1: (TS22, RNA in situ) PMID:14681479
- Cldn12: (TS28, knock-in reporter) PMID:24194600
